Organism: Sus scrofa
Source: Gene Ontology annotations
Aspect: molecular function
Evidence codes: IEA electronic annotation

Genes annotated directly (1):
- P2RX5 (purinergic receptor P2X 5): enables, IEA

Further genes annotated to more specific terms (37):
- GABRR3 (gamma-aminobutyric acid type A receptor subunit rho3)
- CLCA2 (chloride channel accessory 2)
- GLRA2 (glycine receptor alpha 2)
- GABRQ (gamma-aminobutyric acid type A receptor subunit theta)
- GLRA3 (glycine receptor alpha 3)
- GABRB1 (gamma-aminobutyric acid type A receptor subunit beta1)
- GLRB (glycine receptor beta)
- BEST4 (bestrophin 4)
- GABRB3 (gamma-aminobutyric acid type A receptor subunit beta3)
- GABRG2 (gamma-aminobutyric acid type A receptor subunit gamma2)
- CFTR (CF transmembrane conductance regulator)
- LOC100518860
- GABRE (gamma-aminobutyric acid type A receptor subunit epsilon)
- GABRA1 (gamma-aminobutyric acid type A receptor subunit alpha1)
- LOC106505329
- LOC100512780 (calcium-activated chloride channel regulator 4)
- GABRR1 (gamma-aminobutyric acid type A receptor subunit rho1)
- CLCA1 (chloride channel accessory 1)
- LOC110255845
- GABRA5 (gamma-aminobutyric acid type A receptor subunit alpha5)
- LOC100152536 (ATP binding cassette subfamily C member 4 (PEL blood group))
- LOC102167784
- TTYH1 (tweety family member 1)
- VWF (von Willebrand factor)
- GABRP (gamma-aminobutyric acid type A receptor subunit pi)
- CLCA4 (calcium-activated chloride channel regulator 4)
- TTYH2 (tweety family member 2)
- GLRA1 (glycine receptor alpha 1)
- ANO10 (anoctamin 10)
- ANO5 (anoctamin 5)
- BEST3 (bestrophin 3)
- GABRA3 (gamma-aminobutyric acid type A receptor subunit alpha3)
- GABRR2 (gamma-aminobutyric acid type A receptor subunit rho2)
- ANO8 (anoctamin 8)
- LOC100525376 (glycine receptor subunit alpha-4)
- TTYH3 (tweety family member 3)
- BEST1 (bestrophin 1)

GO term: ligand-gated monoatomic anion channel activity
Enables the transmembrane transfer of an inorganic anion by a channel that opens when a specific ligand has been bound by the channel complex or one of its constituent parts.
Identifier: GO:0099095
Parent terms: is a monoatomic anion channel activity; is a ligand-gated monoatomic ion channel activity
Child terms with annotated genes: intracellularly calcium-gated chloride channel activity (14); intracellularly ATP-gated chloride channel activity (6); extracellularly glycine-gated chloride channel activity (5); GABA-gated chloride ion channel activity (12); glycine-gated chloride ion channel activity (2)
